# Antibody-secreting cell, Undefined, Head and neck squamous cell carcinoma

Organism: Homo sapiens
Source: CellMarker 2.0
Tissue: Undefined
Condition: Head and neck squamous cell carcinoma

Marker genes (6):
- CD19 (CD19 molecule): experiment (PMID 33208941)
- CD38 (CD38 molecule): experiment (PMID 33208941)
- MZB1 (marginal zone B and B1 cell specific protein): experiment (PMID 33208941)
- PRDM1 (PR/SET domain 1): experiment (PMID 33208941)
- TFRC (transferrin receptor): reported as CD71; experiment (PMID 33208941)
- XBP1 (X-box binding protein 1): experiment (PMID 33208941)

Cell Ontology: CL:0000946
Papers: Defining HPV-specific B cell responses in patients with head and neck cancer. Nature 2020 (PMID 33208941)
